resistance to chemicals: decreased (flurbiprofen)
Saccharomyces cerevisiae S288C, Saccharomyces Genome Database phenotype annotations

Parent terms: is a resistance to chemicals: decreased

Genes whose perturbation gives this phenotype (54):
- ACA1 (Aca1p): null, heterozygous diploid, systematic mutation set PMID:14718172
- ADR1 (DNA-binding transcription factor ADR1): null, heterozygous diploid, systematic mutation set PMID:14718172
- AIM39 (Aim39p): null, heterozygous diploid, systematic mutation set PMID:14718172
- ATP22 (Atp22p): null, heterozygous diploid, systematic mutation set PMID:14718172
- ATP4 (F1F0 ATP synthase subunit 4): null, heterozygous diploid, systematic mutation set PMID:14718172
- CMS1 (Cms1p): null, heterozygous diploid, systematic mutation set PMID:14718172
- DSD1 (D-serine ammonia-lyase DSD1): null, heterozygous diploid, systematic mutation set PMID:14718172
- ERD1 (Erd1p): null, heterozygous diploid, systematic mutation set PMID:14718172
- ERV15 (Erv15p): null, heterozygous diploid, systematic mutation set PMID:14718172
- FTH1 (Fth1p): null, heterozygous diploid, systematic mutation set PMID:14718172
- GIP2 (Gip2p): null, heterozygous diploid, systematic mutation set PMID:14718172
- HOG1 (mitogen-activated protein kinase HOG1): null, heterozygous diploid, systematic mutation set PMID:14718172
- HOR7 (Hor7p): null, heterozygous diploid, systematic mutation set PMID:14718172
- IDP2 (isocitrate dehydrogenase (NADP(+)) IDP2): null, heterozygous diploid, systematic mutation set PMID:14718172
- IRR1 (cohesin subunit IRR1): null, heterozygous diploid, systematic mutation set PMID:14718172
- LSM6 (U4/U6-U5 snRNP complex subunit LSM6): null, heterozygous diploid, systematic mutation set PMID:14718172
- MAS1 (mitochondrial processing peptidase): null, heterozygous diploid, systematic mutation set PMID:14718172
- MBA1 (Mba1p): null, heterozygous diploid, systematic mutation set PMID:14718172
- MBB1 (Mbb1p): null, heterozygous diploid, systematic mutation set PMID:14718172
- MED8 (RNA polymerase II mediator complex subunit MED8): null, heterozygous diploid, systematic mutation set PMID:14718172
- MLO1 (Mlo1p): null, heterozygous diploid, systematic mutation set PMID:14718172
- MNN1 (alpha-1,3-mannosyltransferase MNN1): null, heterozygous diploid, systematic mutation set PMID:14718172
- MRH4 (ATP-dependent RNA helicase): null, heterozygous diploid, systematic mutation set PMID:14718172
- MRP1 (mitochondrial 37S ribosomal protein mS43 MRP1): null, heterozygous diploid, systematic mutation set PMID:14718172
- NGL1 (RNA exonuclease): null, heterozygous diploid, systematic mutation set PMID:14718172
- OM14 (Om14p): null, heterozygous diploid, systematic mutation set PMID:14718172
- PEX13 (peroxin PEX13): null, heterozygous diploid, systematic mutation set PMID:14718172
- PEX25 (Pex25p): null, heterozygous diploid, systematic mutation set PMID:14718172
- PIG1 (protein phosphatase regulator PIG1): null, heterozygous diploid, systematic mutation set PMID:14718172
- RAD14 (DNA repair protein RAD14): null, heterozygous diploid, systematic mutation set PMID:14718172
- RBP95 (RNA-binding ribosome assembly factor RBP95): null, heterozygous diploid, systematic mutation set PMID:14718172
- RPT6 (proteasome regulatory particle base subunit RPT6): null, heterozygous diploid, systematic mutation set PMID:14718172
- SEC10 (exocyst subunit SEC10): null, heterozygous diploid, systematic mutation set PMID:14718172
- SEC13 (GTPase-activating protein SEC13): null, heterozygous diploid, systematic mutation set PMID:14718172
- SIL1 (Sil1p): null, heterozygous diploid, systematic mutation set PMID:14718172
- SLY1 (syntaxin-binding protein): null, heterozygous diploid, systematic mutation set PMID:14718172
- SNU71 (Snu71p): null, heterozygous diploid, systematic mutation set PMID:14718172
- TFB1 (TFIIH/NER complex subunit TFB1): null, heterozygous diploid, systematic mutation set PMID:14718172
- THP1 (Thp1p): null, heterozygous diploid, systematic mutation set PMID:14718172
- TIM10 (protein transporter TIM10): null, heterozygous diploid, systematic mutation set PMID:14718172
- TLG2 (t-SNARE syntaxin TLG2): null, heterozygous diploid, systematic mutation set PMID:14718172
- TPP1 (polynucleotide 3'-phosphatase): null, heterozygous diploid, systematic mutation set PMID:14718172
- UBP13 (ubiquitin-specific protease UBP13): null, heterozygous diploid, systematic mutation set PMID:14718172
- UIP4 (Uip4p): null, heterozygous diploid, systematic mutation set PMID:14718172
- VAM10 (Vam10p): null, heterozygous diploid, systematic mutation set PMID:14718172
- VID27 (Vid27p): null, heterozygous diploid, systematic mutation set PMID:14718172
- VPS33 (tethering complex ATP-binding subunit VPS33): null, heterozygous diploid, systematic mutation set PMID:14718172
- VPS34 (phosphatidylinositol 3-kinase VPS34): null, heterozygous diploid, systematic mutation set PMID:14718172
- YCF1 (ATP-binding cassette glutathione S-conjugate transporter YCF1): null, heterozygous diploid, systematic mutation set PMID:14718172
- YDR338C (uncharacterized protein): null, heterozygous diploid, systematic mutation set PMID:14718172
- YGR164W (uncharacterized protein): null, heterozygous diploid, systematic mutation set PMID:14718172
- YOL046C: null, heterozygous diploid, systematic mutation set PMID:14718172
- YPL025C: null, heterozygous diploid, systematic mutation set PMID:14718172
- YSH1 (cleavage polyadenylation factor subunit YSH1): null, heterozygous diploid, systematic mutation set PMID:14718172
